dopaminergic PPL1 fan-shaped body layer 6 neuron
Drosophila melanogaster, Alliance of Genome Resources curated wild-type expression

Adult neuron of the dopaminergic PPL1 cluster, whose main projection terminates in fan-shaped body layer 6 with a large-field arborization pattern consisting of mainly presynaptic terminals (Hulse et al., 2021). It receives input in the superior protocerebrum (Hulse et al., 2021). There is one of these cells per hemisphere (Hulse et al., 2021). It develops from the CP2 neuroblast (Kandimalla et al., 2023).

Identifier: FBbt:00051242
Synonyms: FB6H; SMPSIPFB6_4
Parent terms: is a adult fan-shaped body layer 6 neuron of CP2 lineage; is a dFB neuron of the dopaminergic PPL1 cluster

Genes expressed here (2):
- ple (pale): (adult stage, in situ reporter) PMID:34696823
- AstA-R1 (Allatostatin A receptor 1): (adult stage, in situ reporter) PMID:34696823
